Kinase: BMPR1A (bone morphogenetic protein receptor type 1A)
Species: Homo sapiens
Database: KEA3, GTEx.coexp library
Content: genes co-expressed with the kinase across GTEx samples

Co-expressed genes (300):
COMMD6, SIX5, MYO1C, PPP1CB, KLHL42, REEP3, ATP2B4, CAVIN3, KCNMA1, CRTC3, HAND2-AS1, YAP1, NT5DC3, TMEM47, ACTG2, FILIP1L, CTF1, PCDH7, SH3BGRL, RBPMS2, COL14A1, AOC3, PDLIM7, CCDC9B, FBXL22,
ITGB3, NAV2, STK38L, SNX9, LIMS2, UBP1, MIR100HG, GJC1, IMMP2L, RASL12, DORIP1, LRRFIP1, DPYSL3, CREB3L2, TBC1D1, KCNQ4, CAVIN1, ESYT2, SPEG, SEC23A, TAGLN, S1PR3, HSPG2, PKD2, RTL8B,
CPXM2, CCDC50, PDZRN3, RYK, MAMDC2, ACVR1, GLT8D2, PDZRN4, SYDE1, SSPN, PRDM6, PHLDB2, PPP1R12B, LTBP3, BTBD7, TES, KIF7, MBNL1-AS1, CLIC4, TMEM200B, PDGFC, SERTAD4-AS1, CNN1, SGCB, MRGPRF-AS1,
ARHGEF25, METTL24, SSBP2, POGLUT3, RAB23, TWSG1, STXBP4, IGSF9B, ROR2, PBX1, PALLD, DHX35, SMAD4, OPN1SW, DIXDC1, SETD1B, PTBP2, TEAD2, INAFM2, HEPH, PPP1R12A, SLC12A4, SVIL, GPR21, KIF13A,
EOGT, CD151, PPP1R14A, CORO1C, PTPN21, SPOP, HAND2, CALD1, ZNF639, TPM2, MYL6, PRICKLE2, ADARB1, LZTS2, LAMB2, MANBAL, MRGPRF, SEPTIN10, STON1, ENAH, TNS1, FER, INPP5A, ADAMTSL3, SYDE2,
GPC4, BAG2, SNX7, TYW3, SLMAP, JAM3, NFIA, RNF217, RSU1, RAB34, ANTXR2, CHMP3, ITGA7, TEAD3, WDR1, AFAP1, PARVA, ZMYND11, LTBP1, FAM20B, IPO8, DSTN, NIBAN1, SETMAR, FLNA,
COPZ2, ACTN1, VEZF1, GPR20, PRKG1, CACNA1H, HOXA2, ACTA2-AS1, TGFB1I1, ADAMTS9-AS2, FAT4, CSRP1, RNF180, EMILIN1, CACNA1C, JPH2, ESD, ZBTB4, CCDC107, DDR2, AMIGO2, DNAJC13, ATL3, LPP, KLHL23,
PCDHB10, ZFHX3, FZD7, C1QTNF2, LDLRAD2, BTC, UNC45A, TTC23, PABPC5, MYL9, KCNMB1, PARD3B, MSRB3, TACR2, CC2D2A, CPED1, COL4A2, LINC01278, ARHGEF17, TNRC18, MXRA7, FOXP2, MOB2, SORBS1, PGM5,
NRP2, SBDS, PRDM11, PCDHB12, ITGA1, COL8A2, OSTM1, ARHGAP10, SYNM, GINM1, PDE5A, DMPK, TSPAN2, WWTR1, AKT3, CZIB, RRAS, TCF7L1, RBPMS, SMTN, DVL3, EFEMP2, TTC28, ITGA9, RNF150,
MBNL1, PDE3A, DACT3, LMOD1, CBY1, GEM, CCDC102A, DIP2C, MYLK, ABL1, MYOCD, RAP1A, PCDHB9, SMARCE1, EVC2, RBMS3, EML1, LRCH2, FOXP1, PCDHB7, TLN1, ILK, PRUNE2, ANGPTL1, SETBP1,
KCTD10, MARVELD1, HECTD2, AXL, GOLPH3, TMEM109, KANK2, PTGIS, GUCY1A1, ACTA2, HOXA3, PITPNB, SELENOM, TPM1, MCAM, TOR1AIP1, SMIM10, SRF, LSM14A, SOD3, PRSS23, SYNPO2, MYADM, SLC4A7, CRTAP,
SMAD9, LATS2, DCHS1, UBE2Q2, ROCK1, VCL, MRGPRD, PCSK7, ALDH1B1, ZEB1, ITGB1, C1QTNF7, TNFSF12, NFYB, MYH11, MPDZ, XPA, CSPG4, ADH5, RASSF3, ANO6, SCMH1, IRAG1, FBXL7, FERMT2
